UDP-glycosyltransferase activity
Candida albicans SC5314, Gene Ontology annotations

Catalysis of the transfer of a glycosyl group from a UDP-sugar to a small hydrophobic molecule.

Identifier: GO:0008194
Parent terms: is a glycosyltransferase activity
Child terms with annotated genes: acetylglucosaminyltransferase activity (7); UDP-glucosyltransferase activity (12)
Aspect: molecular function
Evidence codes: IDA direct assay; IGI genetic interaction; ISA sequence alignment

Genes annotated directly (1):
- GPI19 (phosphatidylinositol N-acetylglucosaminyltransferase): contributes to, IDA PMID:20576690; IGI with SGD:S000002845 PMID:20576690; ISA PMID:20576690

Further genes annotated to more specific terms (19):
ALG5, CAALFM_C101360CA, CAALFM_C205050CA, CHS1, CHS2, CHS3, CHS8, GAC1, GLG2, GPI1, GSC1, GSL1, GSL2, GSY1, HSX11, KRE5, SPT14, TPS1, UGT51C1
